midbrain hindbrain boundary (part 1 of 2)
Danio rerio, Alliance of Genome Resources curated wild-type expression

The boundary between the mesencephalon and the rhombencephalon.

Identifier: ZFA:0000042
Synonyms: isthmus; mhb; midbrain-hindbrain boundary
Parent terms: is a anatomical entity; is a anatomical line; part of brain
Child terms with annotated genes: midbrain hindbrain boundary constriction (1)
Aspect: zebrafish anatomy

Genes expressed here (527):
- iars1 (isoleucyl-tRNA synthetase 1): (Larval:Protruding-mouth, RNA in situ) PMID:34872004; (Larval:Day 4, RNA in situ) PMID:34872004; 1 more
- oc90: (Pharyngula:Prim-5, RNA in situ) PMID:18000829
- septin6: (Pharyngula:Prim-15, RNA in situ) PMID:24469395; (Larval:Protruding-mouth, RNA in situ) PMID:33800130
- en2a (engrailed homeobox 2a): (Segmentation:26+ somites, RNA in situ) PMID:29496480; (Segmentation:26+ somites, RNA in situ) PMID:23430244; 49 more
- bmpr1ba: (Segmentation:20-25 somites, RNA in situ); (Pharyngula:Prim-25, RNA in situ); 7 more
- spata2: (Hatching:Long-pec, RNA in situ) PMID:17486545
- igdcc3: (Segmentation:26+ somites, RNA in situ); (Segmentation:20-25 somites, RNA in situ); 1 more
- cers2a: (Pharyngula:Prim-5, RNA in situ) PMID:23203913
- eml2: (Segmentation:14-19 somites, RNA in situ)
- mapk1: (Pharyngula:Prim-15, RNA in situ); (Pharyngula:Prim-25, RNA in situ); 1 more
- oprd1b: (Hatching:Long-pec, RNA in situ) PMID:23226419; (Pharyngula:Prim-5, RNA in situ) PMID:23226419
- pold1: (Hatching:Long-pec, RNA in situ) PMID:16096653; (Pharyngula:Prim-15, RNA in situ) PMID:16096653
- prox1a: (Pharyngula:Prim-25, RNA in situ) PMID:20060621
- slitrk2: (Segmentation:26+ somites, RNA in situ); (Pharyngula:Prim-25, RNA in situ); 3 more
- ptpra: (Pharyngula:Prim-5, RNA in situ) PMID:11731262
- abcc6a: (Pharyngula:Prim-5, RNA in situ) PMID:33383974
- fignl2: (Pharyngula:Prim-5, RNA in situ) PMID:33069857
- cabin1: (Pharyngula:Prim-5, RNA in situ) PMID:20652955
- mab21l1: (Larval:Protruding-mouth, RNA in situ) PMID:21061380; (Larval:Day 4, RNA in situ) PMID:21061380; 3 more
- rasgef1ba: (Pharyngula:Prim-5, RNA in situ); (Larval:Day 5, RNA in situ) PMID:17239665; 7 more
- pax5: (Segmentation:26+ somites, RNA in situ); (Hatching:Long-pec, RNA in situ); 12 more
- pax8: (Hatching:Long-pec, RNA in situ) PMID:24877564; (Pharyngula:Prim-5, RNA in situ) PMID:9671580; 3 more
- nin: (Larval:Protruding-mouth, RNA in situ) PMID:22933543; (Pharyngula:Prim-5, RNA in situ) PMID:22933543
- aldh1l1 (aldehyde dehydrogenase 1 family, member L1): (Pharyngula:Prim-5, RNA in situ) PMID:24747731
- smc1al: (Hatching:Long-pec, RNA in situ) PMID:19723591; (Larval:Protruding-mouth, RNA in situ) PMID:19723591
- her4.1: (Pharyngula:Prim-5, RNA in situ) PMID:29276941; (Adult, RNA in situ) PMID:21452233
- myh9a: (Pharyngula:Prim-5, RNA in situ) PMID:25446029
- alcamb: (Segmentation:14-19 somites, RNA in situ) PMID:16750657
- irx7: (Segmentation:14-19 somites, RNA in situ); (Pharyngula:Prim-25, RNA in situ); 8 more
- galca: (Hatching:Long-pec, RNA in situ) PMID:24463171; (Pharyngula:Prim-5, RNA in situ) PMID:24463171
- ptprn2: (Segmentation:14-19 somites, RNA in situ) PMID:11206415; (Pharyngula:Prim-5, RNA in situ) PMID:11206415
- pank2: (Pharyngula:Prim-5, RNA in situ) PMID:26476142; (Hatching:Long-pec, RNA in situ) PMID:26476142
- mir133b: (Pharyngula:Prim-5, RNA in situ) PMID:23285158
- zfhx4: (Pharyngula:Prim-5, RNA in situ); (Segmentation:20-25 somites, RNA in situ); 2 more
- evx1: (Segmentation:14-19 somites, RNA in situ) PMID:11091087
- mpped2: (Pharyngula:Prim-5, RNA in situ); (Segmentation:20-25 somites, RNA in situ); 3 more
- ldb2a: (Pharyngula:Prim-5, RNA in situ) PMID:19308258; (Pharyngula:Prim-5, RNA in situ) PMID:9507128
- sema4d: (Pharyngula:Prim-5, RNA in situ) PMID:23466355
- clybl: (Segmentation:26+ somites, RNA in situ); (Pharyngula:Prim-15, RNA in situ); 3 more
- col15a1b: (Pharyngula:Prim-5, RNA in situ) PMID:21044700
- gfap: (Pharyngula:Prim-15, RNA in situ) PMID:36497160
- syne1a: (Pharyngula:Prim-15, RNA in situ); (Pharyngula:Prim-25, RNA in situ); 2 more
- cnpy1: (Pharyngula:Prim-5, RNA in situ) PMID:16488878; (Segmentation:14-19 somites, RNA in situ) PMID:16488878
- tmem43: (Hatching:Long-pec, RNA in situ) PMID:36076925; (Larval:Protruding-mouth, RNA in situ) PMID:36076925
- sgcd: (Pharyngula:Prim-5, RNA in situ) PMID:16650823
- sbf1: (Larval:Protruding-mouth, RNA in situ) PMID:40066109; (Pharyngula:Prim-5, RNA in situ) PMID:40066109
- foxb1b: (Segmentation:14-19 somites, RNA in situ)
- ptprna: (Segmentation:14-19 somites, RNA in situ) PMID:11206415; (Pharyngula:Prim-5, RNA in situ) PMID:11206415
- scube2 (signal peptide, CUB domain, EGF-like 2): (Pharyngula:Prim-5, RNA in situ) PMID:15660164
- sox2: (Pharyngula:Prim-5, RNA in situ); (Segmentation:20-25 somites, RNA in situ); 2 more
- pcna: (Hatching:Long-pec, RNA in situ) PMID:21620798; (Hatching:Long-pec, RNA in situ) PMID:16096653
- rnf152: (Hatching:Long-pec, RNA in situ) PMID:29276941
- cnnm2a: (Segmentation:14-19 somites, RNA in situ)
- vim: (Pharyngula:Prim-15, RNA in situ); (Pharyngula:Prim-25, RNA in situ); 2 more
- sb:cb743: (Segmentation:20-25 somites, RNA in situ); (Segmentation:26+ somites, RNA in situ); 1 more
- gsg1l: (Larval:Day 5, RNA in situ)
- pcp4a: (Hatching:Long-pec, RNA in situ) PMID:16506201
- dkk2 (dickkopf WNT signaling pathway inhibitor 2): (Pharyngula:Prim-15, RNA in situ) PMID:25038040
- cdh7a: (Pharyngula:Prim-5, RNA in situ) PMID:16774849
- ccdc85b: (Pharyngula:High-pec, RNA in situ); (Segmentation:20-25 somites, RNA in situ); 5 more
- fgf4: (Pharyngula:Prim-15, RNA in situ); (Pharyngula:Prim-25, RNA in situ); 9 more
- cnbpa: (Pharyngula:Prim-25, RNA in situ) PMID:17471504
- pdlim5a: (Hatching:Long-pec, RNA in situ) PMID:17937393
- dao.2: (Pharyngula:Prim-15, RNA in situ)
- calb2b: (Hatching:Long-pec, RNA in situ) PMID:28396290; (Hatching:Long-pec, RNA in situ) PMID:19210963; 1 more
- dars1: (Hatching:Long-pec, RNA in situ) PMID:34872004; (Larval:Protruding-mouth, RNA in situ) PMID:34872004; 1 more
- kcnn1a: (Hatching:Long-pec, RNA in situ) PMID:33728688
- tshz1: (Larval:Day 4, RNA in situ) PMID:17035100; (Larval:Day 5, RNA in situ) PMID:17035100; 2 more
- bhlhe22: (Larval:Protruding-mouth, RNA in situ) PMID:21688347
- jag1a: (Pharyngula:High-pec, RNA in situ); (Segmentation:26+ somites, RNA in situ); 6 more
- fgf8a: (Segmentation:20-25 somites, RNA in situ) PMID:11477690; (Hatching:Pec-fin, RNA in situ) PMID:17708537; 88 more
- vhl: (Pharyngula:Prim-5, RNA in situ) PMID:25347788; (Pharyngula:Prim-25, RNA in situ) PMID:25347788
- smc4: (Hatching:Long-pec, RNA in situ) PMID:19723591
- agrn: (Hatching:Long-pec, RNA in situ) PMID:18327763; (Segmentation:14-19 somites, RNA in situ) PMID:17110391; 3 more
- katnb1: (Hatching:Long-pec, RNA in situ) PMID:25521378
- sec61a1a: (Larval:Protruding-mouth, RNA in situ) PMID:21945073
- zic2a (zic family member 2 (odd-paired homolog, Drosophila), a): (Pharyngula:Prim-5, RNA in situ) PMID:18248235
- hmga1a (high mobility group AT-hook 1a): (Hatching:Long-pec, RNA in situ) PMID:21530505
- gnav1: (Pharyngula:Prim-5, RNA in situ) PMID:38727814; (Larval:Protruding-mouth, RNA in situ) PMID:19164534
- fras1 (Fraser extracellular matrix complex subunit 1): (Hatching:Long-pec, RNA in situ) PMID:20419147; (Pharyngula:Prim-5, RNA in situ) PMID:20419147; 1 more
- rbms3: (Pharyngula:Prim-5, RNA in situ) PMID:23091072
- foxp2: (Pharyngula:Prim-25, RNA in situ) PMID:18950487
- eprs1: (Hatching:Long-pec, RNA in situ) PMID:34872004; (Larval:Day 4, RNA in situ) PMID:34872004; 1 more
- cdkn1a: (Hatching:Long-pec, RNA in situ) PMID:26225764
- suz12a: (Hatching:Long-pec, RNA in situ) PMID:29985950
- nfe2l3: (Larval:Protruding-mouth, RT-PCR) PMID:24298298
- dpysl2b: (Pharyngula:Prim-5, RNA in situ) PMID:15922676
- fgf22: (Segmentation:14-19 somites, RNA in situ) PMID:23789101
- ca8: (Larval:Day 5, RNA in situ)
- aimp1a: (Larval:Protruding-mouth, RNA in situ) PMID:34872004; (Larval:Day 4, RNA in situ) PMID:34872004; 1 more
- trib3: (Pharyngula:Prim-5, RNA in situ) PMID:24292884
- runx2a: (Pharyngula:Prim-5, RNA in situ) PMID:31471293
- cbx2 (chromobox 2): (Hatching:Long-pec, RNA in situ) PMID:32230868
- zgc:77225: (Pharyngula:Prim-5, RNA in situ)
- etv5a: (Segmentation:14-19 somites, RNA in situ)
- bmi1a: (Larval:Day 5, RNA in situ) PMID:34831364; (Larval:Protruding-mouth, RNA in situ) PMID:29985950
- atoh1c: (Segmentation:26+ somites, RNA in situ) PMID:29548943
- septin10: (Larval:Day 4, RNA in situ) PMID:39672481; (Hatching:Long-pec, RNA in situ) PMID:39672481
- stmn4: (Segmentation:14-19 somites, RNA in situ)
- phox2a: (Pharyngula:Prim-5, RNA in situ) PMID:12736211
- wnt8b: (Segmentation:26+ somites, RNA in situ) PMID:17522161; (Segmentation:20-25 somites, RNA in situ) PMID:7600994; 4 more
- elavl3: (Larval:Day 5, immunohistochemistry) PMID:39215931; (Pharyngula:Prim-5, RNA in situ)
- im:7142016: (Larval:Day 5, RNA in situ)
- en1a: (Segmentation:14-19 somites, RNA in situ); (Pharyngula:High-pec, RNA in situ); 8 more
- brd2a: (Pharyngula:Prim-5, RNA in situ) PMID:18402692
- boc: (Segmentation:14-19 somites, RNA in situ)
- bop1: (Pharyngula:Prim-5, RNA in situ)
- aco2: (Pharyngula:Prim-5, RNA in situ); (Segmentation:20-25 somites, RNA in situ); 1 more
- efna3b: (Pharyngula:Prim-5, RNA in situ); (Segmentation:26+ somites, RNA in situ); 3 more
- pax7a: (Segmentation:14-19 somites, RNA in situ) PMID:18417109
- notum1a: (Pharyngula:Prim-5, RNA in situ) PMID:22669824
- qars1: (Larval:Day 4, RNA in situ) PMID:34872004; (Larval:Protruding-mouth, RNA in situ) PMID:34872004; 1 more
- dhfr: (Pharyngula:Prim-5, RNA in situ) PMID:28350247; (Segmentation:14-19 somites, RNA in situ) PMID:28350247; 1 more
- dennd5b: (Segmentation:26+ somites, RNA in situ) PMID:40996562; (Pharyngula:Prim-5, RNA in situ) PMID:40996562; 1 more
- pecam1a: (Hatching:Long-pec, RNA in situ) PMID:34400136
- pdlim7: (Pharyngula:Prim-15, RNA in situ) PMID:17937393; (Pharyngula:Prim-5, RNA in situ) PMID:17937393
- ptf1a: (Larval:Protruding-mouth, RNA in situ) PMID:17531198; (Larval:Day 5, RNA in situ) PMID:17531198; 1 more
- yap1: (Pharyngula:Prim-5, RNA in situ) PMID:19393221; (Segmentation:14-19 somites, RNA in situ) PMID:19393221
- cpm: (Pharyngula:Prim-5, RNA in situ); (Segmentation:20-25 somites, RNA in situ); 2 more
- col4a5: (Hatching:Long-pec, RNA in situ) PMID:17982451; (Pharyngula:Prim-15, RNA in situ) PMID:17982451
- ptk2aa: (Pharyngula:Prim-15, RNA in situ) PMID:28625871; (Pharyngula:Prim-25, RNA in situ) PMID:28625871
- ctsba: (Pharyngula:Prim-5, RNA in situ)
- chst14 (carbohydrate sulfotransferase 14): (Pharyngula:Prim-5, RNA in situ) PMID:25793894
- lhx9: (Pharyngula:Prim-15, RNA in situ) PMID:16226737; (Hatching:Long-pec, RNA in situ) PMID:33579692; 6 more
- brinp1: (Larval:Protruding-mouth, RNA in situ) PMID:25981450; (Hatching:Long-pec, RNA in situ) PMID:25981450
- gldc: (Larval:Protruding-mouth, RNA in situ) PMID:30385710; (Larval:Day 4, RNA in situ) PMID:30385710; 2 more
- dnmt1: (Segmentation:20-25 somites, RNA in situ); (Segmentation:26+ somites, RNA in situ); 1 more
- hlfb: (Hatching:Long-pec, RNA in situ) PMID:20854132
- loxl2a: (Pharyngula:Prim-5, RNA in situ) PMID:25959397
- sox4a: (Segmentation:14-19 somites, RNA in situ)
- stra6: (Segmentation:14-19 somites, RNA in situ); (Segmentation:26+ somites, RNA in situ); 2 more
- pafah1b1a (platelet-activating factor acetylhydrolase 1b, regulatory subunit 1a): (Pharyngula:Prim-5, RNA in situ) PMID:19822223
- bcam: (Hatching:Long-pec, RNA in situ); (Segmentation:26+ somites, RNA in situ); 6 more
- fgf18b: (Pharyngula:Prim-5, RNA in situ); (Segmentation:26+ somites, RNA in situ); 5 more
- s1pr2 (sphingosine-1-phosphate receptor 2): (Segmentation:20-25 somites, RNA in situ); (Pharyngula:Prim-25, RNA in situ); 10 more
- smad1: (Segmentation:20-25 somites, RNA in situ); (Pharyngula:Prim-5, RNA in situ); 2 more
- serinc5: (Pharyngula:Prim-15, RNA in situ); (Segmentation:26+ somites, RNA in situ); 3 more
- zfp36l1a: (Hatching:Long-pec, RNA in situ); (Segmentation:14-19 somites, RNA in situ); 4 more
- badb: (Segmentation:14-19 somites, RNA in situ)
- elfn1b (extracellular leucine rich repeat and fibronectin type III domain containing 1b): (Segmentation:26+ somites, RNA in situ); (Segmentation:20-25 somites, RNA in situ); 3 more
- fkbp1b: (Segmentation:14-19 somites, RNA in situ)
- tefa: (Hatching:Long-pec, RNA in situ) PMID:20854132
- clmpa: (Hatching:Long-pec, RNA in situ) PMID:26420894
- trim46a: (Pharyngula:Prim-5, RNA in situ) PMID:33717417
- sb:cb552 (sb:cb552): (Hatching:Long-pec, RNA in situ); (Pharyngula:High-pec, RNA in situ)
- optc: (Pharyngula:Prim-5, RNA in situ) PMID:16458084
- septin12: (Larval:Day 4, RNA in situ) PMID:39672481
- pax6a (paired box 6a): (Pharyngula:High-pec, RNA in situ); (Hatching:Long-pec, RNA in situ)
- lrrn3a: (Pharyngula:Prim-5, RNA in situ); (Segmentation:26+ somites, RNA in situ); 3 more
- dselb: (Pharyngula:Prim-25, RNA in situ) PMID:25793894
- dlg1a: (Larval:Day 5, RNA in situ)
- mdka: (Segmentation:14-19 somites, RNA in situ) PMID:12743018
- sb:cb222: (Segmentation:20-25 somites, RNA in situ); (Pharyngula:Prim-5, RNA in situ); 5 more
- ass1: (Pharyngula:Prim-5, RNA in situ) PMID:38113552; (Larval:Protruding-mouth, RNA in situ) PMID:38113552; 1 more
- abcc4: (Pharyngula:Prim-25, RNA in situ) PMID:25173977; (Hatching:Long-pec, RNA in situ) PMID:25173977
- sall2 (spalt-like transcription factor 2): (Segmentation:26+ somites, RNA in situ); (Pharyngula:Prim-5, RNA in situ); 1 more
- cyp1b1: (Hatching:Long-pec, RNA in situ) PMID:18308702
- il17rd: (Pharyngula:Prim-5, RNA in situ); (Pharyngula:Prim-5, RNA in situ) PMID:15944192; 10 more
- wnt3: (Hatching:Long-pec, RNA in situ) PMID:26713625; (Pharyngula:Prim-5, RNA in situ) PMID:26713625; 1 more
- ap1m3: (Hatching:Long-pec, RNA in situ) PMID:24123392; (Pharyngula:Prim-5, RNA in situ) PMID:24123392
- efna5a: (Pharyngula:Prim-5, RNA in situ) PMID:18327763; (Pharyngula:Prim-5, RNA in situ) PMID:17110391; 1 more
- abcc5: (Pharyngula:Prim-5, RNA in situ) PMID:20869459
- gipc2: (Pharyngula:Prim-25, RNA in situ); (Pharyngula:Prim-15, RNA in situ)
- naa10: (Larval:Protruding-mouth, RNA in situ) PMID:26251455
- cxcl14: (Pharyngula:Prim-5, RNA in situ); (Segmentation:26+ somites, RNA in situ); 1 more
- pacsin1b: (Pharyngula:Prim-5, RNA in situ) PMID:23203810; (Hatching:Long-pec, RNA in situ) PMID:23203810
- elovl1b: (Larval:Day 5, RNA in situ)
- idh2: (Hatching:Long-pec, RNA in situ) PMID:25778530
- foxj1b (forkhead box J1b): (Pharyngula:Prim-5, RNA in situ) PMID:18956329; (Pharyngula:Prim-5, RNA in situ) PMID:19284996
- oprd1a: (Pharyngula:Prim-5, RNA in situ) PMID:23226419; (Hatching:Long-pec, RNA in situ) PMID:23226419
- ccn1: (Pharyngula:Prim-5, RNA in situ) PMID:20503371
- cars1: (Hatching:Long-pec, RNA in situ) PMID:34872004; (Larval:Day 4, RNA in situ) PMID:34872004; 1 more
- aurkb: (Larval:Protruding-mouth, RNA in situ) PMID:20625580
- dpysl5a: (Pharyngula:Prim-5, RNA in situ) PMID:15922676
- eed: (Larval:Protruding-mouth, RNA in situ) PMID:34831364; (Larval:Protruding-mouth, RNA in situ) PMID:29985950; 1 more
- vgll4a: (Pharyngula:Prim-25, RNA in situ) PMID:29454044; (Hatching:Long-pec, RNA in situ) PMID:29454044
- oprm1: (Hatching:Long-pec, RNA in situ) PMID:23226419; (Pharyngula:Prim-5, RNA in situ) PMID:18082336; 1 more
- cdnf: (Hatching:Long-pec, RNA in situ) PMID:32631936; (Larval:Protruding-mouth, RNA in situ) PMID:32631936
- gja1b: (Pharyngula:Prim-5, RNA in situ) PMID:15895415; (Larval:Protruding-mouth, RNA in situ) PMID:20020200; 2 more
- celsr1b: (Pharyngula:Prim-15, RNA in situ) PMID:35213071; (Pharyngula:Prim-5, RNA in situ) PMID:35213071; 1 more
- foxb1a: (Pharyngula:Prim-15, RNA in situ) PMID:9683740; (Pharyngula:Prim-5, RNA in situ) PMID:16980626; 5 more
- plk1: (Hatching:Long-pec, RNA in situ) PMID:20553902; (Larval:Protruding-mouth, RNA in situ) PMID:20625580
- grna: (Pharyngula:Prim-5, RNA in situ) PMID:20946666
- cldn5b: (Hatching:Long-pec, RNA in situ) PMID:34400136
- btbd6a: (Pharyngula:Prim-5, RNA in situ) PMID:20080956; (Segmentation:20-25 somites, RNA in situ) PMID:20080956; 1 more
- id:ibd1172: (Pharyngula:Prim-5, RNA in situ)
- spra: (Pharyngula:Prim-5, RNA in situ) PMID:17024299
- zic3: (Segmentation:14-19 somites, RNA in situ); (Segmentation:14-19 somites, RNA in situ) PMID:23937294
- med13b (mediator complex subunit 13b): (Hatching:Long-pec, RNA in situ) PMID:25137640; (Pharyngula:Prim-5, RNA in situ) PMID:25137640
- col4a6 (collagen, type IV, alpha 6): (Hatching:Long-pec, RNA in situ) PMID:41092388; (Pharyngula:Prim-5, RNA in situ) PMID:41092388
- tcf12: (Larval:Protruding-mouth, RNA in situ) PMID:31188878; (Pharyngula:Prim-5, RNA in situ) PMID:31188878
- lgr4: (Larval:Day 4, RNA in situ) PMID:21570488; (Pharyngula:Prim-25, RNA in situ) PMID:21570488; 2 more
- srsf5a: (Pharyngula:Prim-5, RNA in situ) PMID:28934490
- gsx1: (Pharyngula:Prim-15, RNA in situ) PMID:15533825
- aars1: (Hatching:Long-pec, RNA in situ) PMID:34872004; (Larval:Day 4, RNA in situ) PMID:34872004; 1 more
- fgfr1a: (Pharyngula:Prim-5, RNA in situ) PMID:14516681; (Pharyngula:Prim-5, RNA in situ) PMID:23850987; 10 more
- limk2: (Pharyngula:Prim-15, RNA in situ) PMID:17300993; (Pharyngula:Prim-5, RNA in situ) PMID:17300993
- nars1: (Larval:Day 4, RNA in situ) PMID:34872004; (Larval:Protruding-mouth, RNA in situ) PMID:34872004; 1 more
- lmx1bb (LIM homeobox transcription factor 1, beta b): (Segmentation:14-19 somites, RNA in situ) PMID:19500562; (Pharyngula:Prim-5, RNA in situ) PMID:19500562; 2 more
- qki2: (Pharyngula:Prim-5, RNA in situ) PMID:26727370
- foxc1a: (Pharyngula:Prim-15, RNA in situ) PMID:25250569
- st8sia2 (ST8 alpha-N-acetyl-neuraminide alpha-2,8-sialyltransferase 2): (Pharyngula:Prim-25, RNA in situ); (Segmentation:20-25 somites, RNA in situ); 5 more
- tfe3b: (Pharyngula:Prim-25, RNA in situ) PMID:21932325
- vars1: (Larval:Protruding-mouth, RNA in situ) PMID:30755616; (Pharyngula:Prim-25, RNA in situ) PMID:30755616; 1 more
- dld: (Pharyngula:Prim-5, RNA in situ) PMID:29276941
- polr1a: (Larval:Protruding-mouth, RNA in situ) PMID:25913037; (Pharyngula:Prim-25, RNA in situ) PMID:25913037; 1 more
- thsd7aa (thrombospondin, type I, domain containing 7Aa): (Hatching:Long-pec, RNA in situ) PMID:21520329
- egr2b: (Pharyngula:Prim-5, RNA in situ) PMID:27050765; (Hatching:Long-pec, RNA in situ) PMID:36117635
- ptpro: (Segmentation:26+ somites, RNA in situ) PMID:23361036
- efna5b: (Pharyngula:Prim-5, RNA in situ) PMID:18327763; (Pharyngula:Prim-5, RNA in situ) PMID:17110391
- LOC101883808 (kelch domain-containing protein 1): (Pharyngula:Prim-5, RNA in situ) PMID:33820883
- pax6b: (Pharyngula:Prim-5, RNA in situ) PMID:18282108
- eif2b3: (Hatching:Long-pec, RNA in situ) PMID:33517449
- ets1: (Pharyngula:Prim-5, RNA in situ)
- prdm12b: (Pharyngula:Prim-5, RNA in situ) PMID:24631215
- mars1 (methionyl-tRNA synthetase 1): (Hatching:Long-pec, RNA in situ) PMID:34872004; (Larval:Day 4, RNA in situ) PMID:34872004; 1 more
- hspb1 (heat shock protein family B (small) member 1): (Pharyngula:High-pec, RNA in situ); (Pharyngula:Prim-5, RNA in situ) PMID:18161059; 7 more
- hlfa: (Hatching:Long-pec, RNA in situ) PMID:20854132
- neurod1: (Hatching:Long-pec, RNA in situ) PMID:28372831; (Hatching:Long-pec, RNA in situ) PMID:27892483; 2 more
- cobl: (Hatching:Long-pec, RNA in situ) PMID:23203810; (Pharyngula:Prim-5, RNA in situ) PMID:23203810
- wu:fc57f07: (Pharyngula:Prim-5, RNA in situ)
- birc5b: (Larval:Protruding-mouth, RNA in situ) PMID:19323830
- pla2g6: (Pharyngula:Prim-5, RNA in situ) PMID:42196263
- rfc5: (Hatching:Long-pec, RNA in situ) PMID:39368701
- btg2: (Pharyngula:Prim-5, RNA in situ)
- fancc: (Pharyngula:Prim-5, RNA in situ) PMID:19101574
- foxp1b: (Larval:Day 5, RNA in situ) PMID:17876603; (Hatching:Long-pec, RNA in situ) PMID:17876603
- foxi1: (Segmentation:20-25 somites, RNA in situ) PMID:17215310
- nxn: (Segmentation:14-19 somites, RNA in situ)
- fndc3a: (Pharyngula:Prim-5, RNA in situ) PMID:31527654; (Pharyngula:Prim-15, RNA in situ) PMID:31527654; 2 more
- ap1m1 (adaptor related protein complex 1 subunit mu 1): (Pharyngula:Prim-5, RNA in situ) PMID:24123392
- tsen54 (TSEN54 tRNA splicing endonuclease subunit): (Pharyngula:Prim-5, RNA in situ) PMID:21273289
- atf5a: (Pharyngula:Prim-5, RNA in situ) PMID:32663618
- rad21a: (Larval:Protruding-mouth, RNA in situ) PMID:19723591; (Hatching:Long-pec, RNA in situ) PMID:19723591; 3 more
- cdk10: (Hatching:Long-pec, RNA in situ) PMID:23902762
- slc16a2: (Pharyngula:Prim-15, RNA in situ) PMID:24877564
- trpm7: (Segmentation:14-19 somites, RNA in situ)
- sox21a: (Pharyngula:Prim-15, RNA in situ) PMID:10370117; (Larval:Protruding-mouth, RNA in situ) PMID:10370117; 4 more
- tars1: (Larval:Protruding-mouth, RNA in situ) PMID:30902983; (Larval:Day 4, RNA in situ) PMID:30902983; 1 more
- etv5b: (Hatching:Long-pec, RNA in situ) PMID:23250211; (Hatching:Long-pec, RNA in situ); 11 more
- phc2a: (Larval:Protruding-mouth, RNA in situ) PMID:29985950
- hemgn: (Pharyngula:Prim-15, RNA in situ) PMID:30097520
- srrm4: (Pharyngula:Prim-5, RNA in situ) PMID:19737518; (Pharyngula:Prim-25, RNA in situ) PMID:19737518
- cyp26b1 (cytochrome P450 family 26 subfamily B member 1): (Pharyngula:Prim-15, RNA in situ) PMID:15661642; (Pharyngula:Prim-25, RNA in situ) PMID:17616924; 2 more
- mkxb: (Pharyngula:Prim-5, RNA in situ)
- meis1b: (Pharyngula:Prim-5, RNA in situ) PMID:11684652
- galcb: (Hatching:Long-pec, RNA in situ) PMID:24463171; (Pharyngula:Prim-5, RNA in situ) PMID:24463171
- farsa: (Larval:Day 4, RNA in situ) PMID:34872004; (Larval:Protruding-mouth, RNA in situ) PMID:34872004; 1 more
- nes: (Larval:Protruding-mouth, RNA in situ) PMID:17651502; (Hatching:Long-pec, RNA in situ) PMID:25948585; 3 more
- spry1: (Pharyngula:Prim-5, RNA in situ) PMID:18729221; (Hatching:Long-pec, RNA in situ) PMID:18729221; 5 more
- ddx46: (Larval:Day 4, RNA in situ) PMID:22442707
- coasy: (Pharyngula:Prim-5, RNA in situ) PMID:27892483; (Pharyngula:Prim-25, RNA in situ) PMID:27892483
- esco2: (Pharyngula:Prim-25, RNA in situ) PMID:21637801
- adgra3: (Hatching:Long-pec, RNA in situ) PMID:23821037
- sox10 (SRY-box transcription factor 10): (Pharyngula:Prim-15, RNA in situ) PMID:25250569
- shrprbck1r: (Pharyngula:Prim-15, RNA in situ) PMID:20956555; (Hatching:Long-pec, RNA in situ) PMID:20956555
- disc1: (Pharyngula:Prim-5, RNA in situ) PMID:18996920
- rgmd: (Pharyngula:Prim-15, RNA in situ); (Pharyngula:Prim-25, RNA in situ); 2 more
- atoh1a (atonal bHLH transcription factor 1a): (Pharyngula:Prim-5, RNA in situ) PMID:16611693
- kremen1: (Pharyngula:Prim-15, RNA in situ) PMID:25038040
- ebf2: (Pharyngula:Prim-5, RNA in situ) PMID:21061380; (Pharyngula:Prim-15, RNA in situ) PMID:21061380
